AM-38
Homo sapiens, Enrichr library DepMap WG CRISPR Screens Sanger CellLines 2019

Set type: genes whose CRISPR knockout reduces the fitness of a cancer cell line
Resource: https://depmap.org/

Genes (476):
ABCA1 ABHD10 ACAT1 ACER1 ACSL5 ACTR1A ACTR3 ACTR8 ADAM10 ADAM21 ADCK2 ADH5 AGAP6 AGR3 AK2 AK4 AK9 AKAP3 AKR7A3 ALDH9A1 ALDOC ALOX5 AMY1B ANGPTL5 ANKRD42
ANKRD7 ANP32B AOAH AP3M1 AP3S1 ARFGEF1 ARFRP1 ARHGAP11A ARHGAP19 ARHGEF2 ARHGEF33 ARHGEF38 ARID1A ARL15 ARMC1 ARMC10 ARPC3 ARRDC4 ARSK ATAD1 ATAD5 ATL2 ATP5MC1 ATP5MF ATP5PB
ATP5PF ATP5PO ATP6AP1L ATP7A AZGP1 BAP1 BAZ1A BAZ1B BCAP31 BCDIN3D BICD2 BLOC1S6 BPTF BRAF BRAT1 BRCA2 BRI3 BRI3BP BRMS1 BRWD1 BTBD8 BTF3 BUD13 BZW1 C17orf75
C1D C1GALT1 C8orf44 CAB39 CASTOR3P CCAR1 CCDC107 CCDC86 CCDC90B CCNB1 CCNL1 CCNYL1 CD86 CD96 CDADC1 CDCA3 CDH2 CDK2 CDK4 CDK6 CELSR2 CEP192 CERS5 CHCHD3 CHCHD7
CHD4 CIMIP1 CKS2 CLMP CMC1 CNOT1 COX20 COX6A1 CPOX CREBRF CTDNEP1 CTNNB1 DCTN4 DDX11 DDX19A DDX51 DEFB128 DHRS13 DMXL1 DNAJA1 DNAJB11 DNAJC19 DRD5 DROSHA DSTN
DUSP12 DYDC1 DYNLL1 E2F1 EAPP EFNA3 EIF1AY EIF4B EIF4G1 EIF4G2 ELOF1 ELOVL4 EP400 EPG5 ERCC6-PGBD3 ERGIC2 EXOC1 EXOSC1 FAAP24 FAM120A FAM168A FAM50A FBLIM1 FBXO42 FCGR1A
FCRL6 FEN1 FKBP14 FOSL1 FOXM1 FPGT FRYL FTSJ3 GAR1 GEMIN2 GET3 GJA1 GLE1 GLIPR1L2 GLRX5 GLTP GM2A GNB1L GNL1 GOLT1B GPR34 GRM2 GTF2H2 GTF2IRD2 GTF3C4
GZF1 H1-10 H2AC12 HAPLN2 HBS1L HID1 HMHB1 HNRNPA1 HNRNPA1L2 HNRNPD HOATZ HOXC5 HPR HPS5 HRK HSBP1 HSCB HSP90AB1 HSPB7 HSPD1 HUS1 HUWE1 HYDIN HYOU1 IFNAR1
IFRD1 IGF1R IGLON5 IL3 INTS12 INTS5 IPO7 IPO9 IQCJ-SCHIP1 ISY1-RAB43 ITM2B IWS1 JUN KAT5 KATNB1 KBTBD3 KCNJ9 KIAA1143 KIF20A KMT5B KRTAP10-4 KRTAP4-6 KRTAP4-8 KRTAP5-3 KRTAP9-6
LACC1 LAMTOR2 LAMTOR5 LARP1B LCE5A LGI1 LLPH LMAN2L LSM12 LUZP6 LYPLA1 MAP2K1 MAPDA MAST2 MBTPS1 MBTPS2 MCPH1 MCTS1 MDM2 MED12 METAP1 METTL17 MFN1 MIA2 MICU2
MIS18BP1 MIX23 MMP8 MMS19 MOB4 MPHOSPH8 MRGBP MRPL27 MRPL35 MRPL41 MRPL45 MRPS18A MRPS28 MRPS35 MRPS5 MT1B MTNR1B MTRF1 MYH9 MYL12A MYRF MZT2A NACA NANP NASP
NCKAP5L NDC1 NDUFAB1 NDUFAF1 NDUFAF4 NDUFAF6 NDUFB1 NDUFS5 NIPBL NME1 NOL11 NOLC1 NOP53 NOTCH2NLA NPFFR2 NPHP3 NRBF2 NSMCE2 NT5C1B-RDH14 NUDCD3 NUP35 NUP58 NXF2 NXF2B ORC3
ORMDL2 OSBP PA2G4 PABIR1 PAF1 PAPOLA PARL PDCD5 PDCL2 PDCL3 PDE6H PDE7A PDGFC PDS5A PELO PER3 PGK1 PHYHIPL PIGC PIK3CB PIM1 PITPNC1 PLA2G4B PLAC9 PLG
POLE3 POLR2M POTEF PPIE PPP2R5B PRB4 PRDX3 PRG4 PRKAG1 PRKRA PRMT9 PROCA1 PRP4K PRXL2A PSAT1 PSG11 PSG4 PSG5 PSIP1 PSMC5 PSMD8 PSRC1 PTMA PTTG2 PYURF
RAB18 RAB1A RAB1B RAB2A RAD54B RARS2 RASGRP2 RB1CC1 RBBP7 RBM10 RBM28 RCC1L RFC1 RHOC RHOXF2B RIC1 RLIM RNF168 RNF8 RPAIN RPL26L1 RPL36AL RPN1 RPN2 RPP25L
RRAGC RTCB RUMY4 RWDD4 SCAF11 SCAP SCG5 SEC16A SEC62 SKA3 SLC12A1 SLC25A5 SLF1 SMAGP SMG7 SMS SNAPIN SP3 SPRYD4 SPTLC2 SREK1 SRF SRPK1 SRSF6 STAG2
STIL STIP1 SUMO2 SUPT4H1 SURF4 SVBP SVIP TAF1D TAF2 TAF5 TAF5L TBK1 TCEAL7 TCERG1 TEAD1 TFB2M TFDP1 TIMM23 TLK2 TM9SF3 TMEM258 TMEM41B TMEM69 TMEM92 TOR1AIP2
TPI1 TRA2B TRAPPC13 TRIM61 TRIM73 TSC22D2 TSEN2 TTF2 TUBB8 UBC UBE2D2 UBE2N UQCR11 UQCRH UROD USP1 USP12 USP36 USP7 UTP3 VDAC2 VPS37A VRK1 WAPL WDR46
WDR55 WDR7 WDR73 XCL1 XRCC4 YAP1 YPEL5 YWHAZ YY1 ZBTB2 ZC3H18 ZCWPW2 ZFP36L1 ZMAT2 ZNF141 ZNF20 ZNF236 ZNF382 ZNF441 ZNF468 ZNF561-AS1 ZNF593 ZNF630 ZNF705G ZNHIT6
ZZZ3
